High affinity choline transporter 1 (CHT)
Therapeutic Target Database, literature-reported target

Gene: SLC5A7
Synonyms: Solute carrier family 5 member 7; Hemicholinium-3-sensitive choline transporter; CHT1; CHT
Function: Transmembrane transporter that imports choline from the extracellular space into the neuron with high affinity. Choline uptake is the rate-limiting step in acetylcholine synthesis. Sodium ion- and chloride ion-dependent.

Drugs by highest clinical status
Investigative: [3H]hemicholinium-3 (modulator)
